Centruroides margaritatus: curated Gene Ontology annotations
Source: UniProt-GOA
Evidence codes: EXP inferred from experiment; IDA direct assay

venom-mediated inhibition of voltage-gated potassium channel activity (biological process, GO:0044562)
- C0HLM3 (Potassium channel toxin gamma-KTx 1.10): involved in, IDA in interaction with taxon 9606 PMID:34201318
- C0HM65 (Potassium channel toxin alpha-KTx 4.8): involved in, IDA in interaction with taxon 9606 PMID:36668861

venom-mediated perturbation of voltage-gated potassium channel activity (biological process, GO:0044559)
- P40755 (Potassium channel toxin alpha-KTx 2.2): involved in, IDA PMID:33864815; involved in, IDA PMID:34919963

extracellular region (cellular component, GO:0005576)
- C0HLM3: located in, IDA PMID:34201318
- P0DTB8 (Toxin Cm38): located in, EXP PMID:25633390
- C0HM65: located in, IDA PMID:36668861

outward rectifier potassium channel inhibitor activity (molecular function, GO:0140628)
- C0HLM3: enables, IDA PMID:34201318

potassium channel inhibitor activity (molecular function, GO:0019870)
- P40755: enables, IDA PMID:34919963; enables, IDA PMID:33864815
- C0HM65: enables, IDA PMID:36668861

small conductance calcium-activated potassium channel inhibitor activity (molecular function, GO:0140629)
- C0HM65: enables, IDA PMID:36668861

toxin activity (molecular function, GO:0090729)
- C0HLM3: enables, IDA in interaction with taxon 9606 PMID:34201318
